# primary alcohol metabolic process (GO:0034308)

Organism: Saccharomyces cerevisiae
Source: YeastEnrichr library GO Biological Process 2018
Set type: genes annotated to a Gene Ontology biological process

Genes (12):
FMP30, ADH3, PDC6, ADH5, PDC5, THI3, ADH1, PDC1, SYM1, ARO10, ALD4, ADH2
